# PD218160

Organism: Homo sapiens
Source: Probes & Drugs

Targets (6):
- CDK1 (cyclin dependent kinase 1): biochemical pActivity 6.5
- CLK4 (CDC like kinase 4): biochemical pActivity 5.5
- DYRK1A (dual specificity tyrosine phosphorylation regulated kinase 1A): biochemical pActivity 5.4
- MAPK13 (mitogen-activated protein kinase 13): biochemical pActivity 5.2
- PIM1 (Pim-1 proto-oncogene, serine/threonine kinase): biochemical pActivity 5.2
- PIM3 (Pim-3 proto-oncogene, serine/threonine kinase): biochemical pActivity 5.4
